PMC4196925-pone.0109760.s005.xlsx-Supp Table 1 Genes In Immune mo-HBP1 Mod HBP1
Homo sapiens, Enrichr library Rummagene transcription factors

Study: PMC4196925
Set type: gene sets mined from supplementary tables of open-access papers
Resource: https://rummagene.com/

Genes (89):
- AHCTF1 (AT-hook containing transcription factor 1)
- APC (APC regulator of Wnt signaling pathway)
- APPL2 (adaptor protein, phosphotyrosine interacting with PH domain and leucine zipper 2)
- ARID4A (AT-rich interaction domain 4A)
- ARID4B (AT-rich interaction domain 4B)
- BOD1L1 (biorientation of chromosomes in cell division 1 like 1)
- CASC3 (CASC3 exon junction complex subunit)
- CCDC186 (coiled-coil domain containing 186)
- CCNG2 (cyclin G2)
- CD46 (CD46 molecule)
- CEP63 (centrosomal protein 63)
- CREB1 (cAMP responsive element binding protein 1)
- CREBBP (CREB binding lysine acetyltransferase)
- CREBRF (CREB3 regulatory factor)
- CXCR2 (C-X-C motif chemokine receptor 2)
- EGLN1 (egl-9 family hypoxia inducible factor 1)
- ELF2 (E74 like ETS transcription factor 2)
- ELOVL5 (ELOVL fatty acid elongase 5)
- ERBIN (erbb2 interacting protein)
- EXOC8 (exocyst complex component 8)
- GATAD2B (GATA zinc finger domain containing 2B)
- HBP1 (HMG-box transcription factor 1)
- HERC3 (HECT and RLD domain containing E3 ubiquitin protein ligase 3)
- IFRD1 (interferon related developmental regulator 1)
- IRAG2 (inositol 1,4,5-triphosphate receptor associated 2)
- JMJD1C (jumonji domain containing 1C)
- KAT6A (lysine acetyltransferase 6A)
- KDM5B (lysine demethylase 5B)
- KIAA0825 (KIAA0825)
- MAP2K4 (mitogen-activated protein kinase kinase 4)
- MAPK13 (mitogen-activated protein kinase 13)
- MKLN1 (muskelin 1)
- MME (membrane metalloendopeptidase)
- MSL1 (MSL complex subunit 1)
- N4BP1 (NEDD4 binding protein 1)
- NCOA2 (nuclear receptor coactivator 2)
- NEDD9 (neural precursor cell expressed, developmentally down-regulated 9)
- NEK7 (NIMA related kinase 7)
- NIPBL (NIPBL cohesin loading factor)
- NUP153 (nucleoporin 153)
- NUP98 (nucleoporin 98 and 96 precursor)
- PAN3 (poly(A) specific ribonuclease subunit PAN3)
- PAPOLG (poly(A) polymerase gamma)
- PCMTD1 (protein-L-isoaspartate (D-aspartate) O-methyltransferase domain containing 1)
- PHF12 (PHD finger protein 12)
- PIAS1 (protein inhibitor of activated STAT 1)
- PKN2 (protein kinase N2)
- PPP1R12A (protein phosphatase 1 regulatory subunit 12A)
- RAD21 (RAD21 cohesin complex component)
- RAF1 (Raf-1 proto-oncogene, serine/threonine kinase)
- RB1CC1 (RB1 inducible coiled-coil 1)
- REM2 (RRAD and GEM like GTPase 2)
- RICTOR (RPTOR independent companion of MTOR complex 2)
- RIPOR2 (RHO family interacting cell polarization regulator 2)
- RLF (RLF zinc finger)
- RMND5A (required for meiotic nuclear division 5 homolog A)
- RNF24 (ring finger protein 24)
- RSBN1L (round spermatid basic protein 1 like)
- SERINC1 (serine incorporator 1)
- SFN (stratifin)
- SLU7 (spliceosome associated SLU7)
- SOD2 (superoxide dismutase 2)
- SP3 (Sp3 transcription factor)
- SPAG9 (sperm associated antigen 9)
- SRPK2 (SRSF protein kinase 2)
- ST8SIA4 (ST8 alpha-N-acetyl-neuraminide alpha-2,8-sialyltransferase 4)
- STAG2 (STAG2 cohesin complex component)
- TAF7 (TATA-box binding protein associated factor 7)
- TCP11L2 (t-complex 11 like 2)
- TDP2 (tyrosyl-DNA phosphodiesterase 2)
- TGFBR2 (transforming growth factor beta receptor 2)
- TLK2 (tousled like kinase 2)
- TMCC3 (transmembrane and coiled-coil domain family 3)
- TMEM154 (transmembrane protein 154)
- TOPORS (TOP1 binding arginine/serine rich protein, E3 ubiquitin ligase)
- TRAPPC8 (trafficking protein particle complex subunit 8)
- TUT7 (terminal uridylyl transferase 7)
- UBN1 (ubinuclein 1)
- UBR2 (ubiquitin protein ligase E3 component n-recognin 2)
- UIMC1 (ubiquitin interaction motif containing 1)
- UPF2 (UPF2 regulator of nonsense mediated mRNA decay)
- VCPIP1 (valosin containing protein interacting protein 1)
- WAC (WW domain containing adaptor with coiled-coil)
- WDR20 (WD repeat domain 20)
- WIPF1 (WAS/WASL interacting protein family member 1)
- WIPF2 (WAS/WASL interacting protein family member 2)
- YTHDC1 (YTH N6-methyladenosine RNA binding protein C1)
- ZDHHC17 (zDHHC palmitoyltransferase 17)
- ZNF148 (zinc finger protein 148)
